Gap junction degradation
Rattus norvegicus, Reactome, Enrichment Map gene sets

Identifier: 10184887
Note: members projected from human orthologs

Genes (9):
- Ap2m1 (adaptor related protein complex 2 subunit mu 1)
- Clta (clathrin, light chain A)
- Cltb (clathrin, light chain B)
- Cltc (clathrin heavy chain)
- Dab2 (DAB adaptor protein 2)
- Dnm1 (dynamin 1)
- Dnm2 (dynamin 2)
- Gja1 (gap junction protein, alpha 1)
- Myo6 (myosin VI)
